# poly(C) RNA binding

Organism: Rattus norvegicus
Source: Gene Ontology annotations
Aspect: molecular function
Evidence codes: ISO sequence orthology

Binding to a sequence of cytosine residues in an RNA molecule.

Genes annotated directly (1):
- Hnrnpu (heterogeneous nuclear ribonucleoprotein U): enables, ISO

Shown not to apply (1):
- Pabpc4 (poly(A) binding protein, cytoplasmic 4): enables, ISO

Identifier: GO:0017130
Synonyms: poly(rC) binding
Parent terms: is a poly-pyrimidine tract binding
